Organism: Mus musculus
Source: RegNetwork

Targets (1):
Aicda

Regulator: Toe1 (target of EGR1, member 1 (nuclear))
